Organism: Homo sapiens
Source: Probes & Drugs

Targets (5):
- PIK3CA (phosphatidylinositol-4,5-bisphosphate 3-kinase catalytic subunit alpha): biochemical pActivity 5.4
- PIK3CD (phosphatidylinositol-4,5-bisphosphate 3-kinase catalytic subunit delta): biochemical pActivity 6.7
- PIK3CG (phosphatidylinositol-4,5-bisphosphate 3-kinase catalytic subunit gamma): biochemical pActivity 5.3
- TESK2 (testis associated actin remodelling kinase 2): inhibitor; biochemical pActivity 5.85
- PIK3CB (phosphatidylinositol-4,5-bisphosphate 3-kinase catalytic subunit beta): inhibitor; biochemical pActivity 7.38

Compound: GSK2269905
